Organism: Homo sapiens
Source: miEAA, miRPathDB KEGG mature

microRNAs (1):
hsa-miR-1286

microRNA set: Degradation of aromatic compounds
